Disease: FRAGILE X TREMOR/ATAXIA SYNDROME
Species: Homo sapiens
Database: DisGeNET, all sources
UMLS: C1839780
Class: Disease or Syndrome

Score 0.3 or more (1):
- FMR1 (fragile X messenger ribonucleoprotein 1)

Score below 0.1, mostly text-mined (61):
C9orf72, FXN, RAN, IGFALS, IL13, SOD1, KHDRBS1, UBR4, TARDBP, FMR1-AS1, APOE, ATM, BRCA2, CDK5, DAXX, FANCD2, MTOR, GRM5, GTF2H1, IGF2R, IL10, LMNA, PLA2G1B, PLA2G2A, PPP2R2B,
PSEN1, PTBP1, RAD23A, RAD23B, SGCA, SLC1A3, TK2, VIM, YWHAZ, PLA2G6, HDAC3, SQSTM1, PTTG1, NOP56, EXOSC7, SRRM2, NUP62, ATXN10, RBMS3, DROSHA, TRA2A, UBQLN2, DCTN4, DGCR8, PNO1,
NUFIP2, DIP2B, IRF2BPL, ASPSCR1, MAK16, DOCK11, BEAN1, PLB1, MIR221, MIR424, MIR574
